# prion disease

Organism: Saccharomyces cerevisiae S288C
Source: Alliance of Genome Resources disease annotations
Evidence codes: IEA electronic annotation; ISS sequence or structural similarity

A brain disease that is characterized by brain damage resulting from the abnormal folding, clumping and accumulation of cellular proteins in the brain induced by prion proteins.

Associated genes (2):
- SOD1 (superoxide dismutase SOD1): implicated via orthology, IEA based on SOD1 (Hsa)
- UBP6 (ubiquitin-specific protease UBP6): implicated, ISS based on USP14 (Hsa) PMID:14559899

Further genes annotated to more specific terms (3):
SSO2 SSO1 IKS1

Identifier: DOID:649
Synonyms: Prion-Associated Disorders; prion disease pathway; prion diseases; Prion Induced Disorder; Prion-Induced Disorders; Prion Protein Disease
Parent terms: is a neurodegenerative disease; is a Central Nervous System Infections; is a brain disease
Child terms with annotated genes: Creutzfeldt-Jakob disease (3)
